# Expression and translocation of olfactory receptors

Organism: Homo sapiens
Source: Harmonizome dataset Reactome Pathways 2024
Set type: pathway
Association: protein-pathway associations from curated pathways
Measurement: association by literature curation

Genes (396):
OR2A4, OR10G4, OR5J2, OR8U8, OR10G3, OR4F17, OR2J2, OR10H2, OR4M1, OR2B3, OR5L2, OR6C75, OR52B2, OR4E1, OR8D4, OR52N4, OR4C5, OR13C2, OR4F21, OR51A4, OR7A17, OR2V1, OR9A4, OR11H1, OR14J1,
OR5AC2, OR52I1, OR51F2, OR52B6, OR51B5, OR10J4, OR13G1, OR1E1, OR6N2, OR9I1, OR2M3, OR51I1, OR7G2, OR8B8, OR4D2, OR5H1, OR5K4, OR2B6, OR5T2, OR6X1, OR52E6, OR1B1, OR52N2, OR5D18, OR5AR1,
OR6B2, OR5AU1, OR10H1, OR10G6, OR5AN1, OR1J4, OR8D2, OR7D2, OR4F5, OR2T12, OR2V2, OR5F1, OR2A5, OR10AG1, OR5D14, OR10A6, OR9G1, OR2C1, OR11H6, OR51B6, OR2F1, OR10H4, OR14A16, OR2D2, OR11H2,
OR5AL1, OR9Q2, OR1N1, OR5P2, OR5B3, OR52E5, OR2H1, OR14I1, OR2K2, OR2AG1, OR8J3, OR4Q2, OR4K1, OR8S1, OR6M1, OR4X2, OR8G5, OR8K3, OR4L1, OR8U9, OR56A5, OR4M2, OR14A2, OR6C74, OR6C76,
OR1L4, OR8H2, OR2A1, OR51I2, OR2L2, OR10Z1, OR52M1, OR6C3, RTP1, OR5AK2, OR2T8, OR7E24, OR10P1, OR5AS1, OR8U1, OR11L1, OR52W1, OR2A12, OR5H15, OR10K2, OR1A2, OR2T1, OR6V1, OR56A3, RTP2,
OR2T5, OR5M9, OR1S2, OR10G2, OR3A1, OR5V1, OR10A3, OR2T27, OR10V1, OR8D1, EBF1, OR10H5, OR1M1, OR2AP1, OR7G1, OR9A2, OR51T1, OR4P4, OR13C4, OR11A1, OR10G9, OR6F1, OR2T2, OR13H1, OR14C36,
OR2T33, OR5T3, OR10K1, OR4F6, OR4D5, OR4S1, OR4K15, OR51E1, OR5B2, OR6C4, OR2J1, OR2B2, OR5W2, OR13F1, OR5A2, OR4A5, OR4C12, OR4D11, OR2T4, OR52E4, OR2A25, OR4C13, OR8J1, OR1J2, OR5B12,
OR5P3, OR51G1, OR6C1, OR2C3, OR4Q3, OR8H3, OR4D9, OR7A10, OR6C68, OR2T10, OR10J1, OR4F3, OR2AK2, OR4C3, OR4C6, OR51Q1, OR52H1, OR1N2, OR4S2, OR2M7, OR4A47, OR2G3, OR8A1, OR2L13, OR5M8,
OR2T35, OR7C2, OR12D3, OR6C2, OR2D3, OR52E1, OR51D1, OR5K3, OR1K1, OR56A4, OR2T34, OR52N1, OR5M3, OR51E2, OR4K14, OR14K1, OR2Z1, OR51A2, OR5H2, OR8U3, OR51V1, OR10A7, OR52D1, OR5L1, OR5AP2,
OR6S1, OR9Q1, OR2M2, OR4K5, OR7C1, OR4K13, OR6B3, OR5T1, OR9K2, OR1E2, OR52K2, OR6P1, OR13D1, OR2L3, OR52J3, OR1C1, OR52E8, OR7G3, OR5H14, OR4K2, OR1L6, OR8G1, OR8B3, OR4C16, OR4C11,
OR56B4, OR2T29, OR3A2, OR2J3, OR8B2, OR10W1, OR8I2, OR4C15, OR4B1, OR2T7, OR52L1, OR5D13, OR10G8, OR13C8, OR10X1, OR2T6, OR2A14, OR2T11, OR5A1, OR1S1, OR10G7, OR2G2, OR4D1, OR2Y1, LHX2,
OR3A3, OR2F2, LDB1, OR2B11, OR1L1, OR2AE1, OR2A2, OR5B17, OR1D5, OR8K5, OR6Q1, OR4N4, OR9G9, OR11H4, OR4N5, OR51L1, OR52E2, OR2M5, OR52A1, OR7D4, OR2H2, OR4A16, OR51B2, OR2S2, OR5B21,
OR11G2, OR51G2, OR51M1, OR10AD1, OR4F15, OR52R1, OR4D6, OR8K1, OR52A5, OR52I2, OR52N5, OR1D2, OR56B1, OR1G1, OR4A15, OR10R2, OR2L8, OR2W3, OR10A5, OR51S1, OR10S1, OR13J1, OR2AT4, OR2A7, OR4N2,
OR1F1, OR8H1, REEP1, OR2AG2, OR1D4, OR5I1, OR1A1, OR10A2, OR51B4, OR5K2, OR10D3, OR2G6, OR4E2, OR6C70, OR6J1, OR7A5, OR6T1, OR13C9, OR2W1, OR6C65, OR9G4, OR4K17, OR10A4, OR13C5, OR2I1,
OR5D16, OR5C1, OR5H6, OR5M1, OR4D10, OR12D2, OR6K3, OR4C46, OR10Q1, OR4K3, OR51A7, OR5M11, OR6Y1, OR6B1, OR8J2, OR5K1, OR10J5, OR11H7, OR10H3, OR56A1, OR1L3, OR8B12, OR6N1, OR2T3, OR6K2,
OR6K6, OR6A2, OR10T2, OR1Q1, OR6C6, OR52K1, OR4C45, OR10AC1, OR1L8, OR1I1, OR2AJ1, OR51F1, OR1J1, OR5M10, OR13C3, OR10C1, OR2L5, OR4X1, OR13A1, OR8B4, OR2M4

Link: https://reactome.org/PathwayBrowser/#/R-HSA-9752946
